# Simpson-Golabi-Behmel Syndrome

Organism: Homo sapiens
Source: Harmonizome dataset DisGeNET Gene-Phenotype Associations
Set type: phenotype
Association: gene-phenotype associations curated from genetic association studies
Measurement: genetic association by data aggregation from genome-wide association and other genetic association studies

An X-linked disease characterized by pre- and postnatal overgrowth and craniofacial, skeletal, cardiac and renal abnormalities. (Human Disease Ontology, DOID_0060248)

Genes (9):
- AFP (alpha fetoprotein)
- CTNNB1 (catenin beta 1)
- GHR (growth hormone receptor)
- GPC1 (glypican 1)
- GPC3 (glypican 3)
- GPC4 (glypican 4)
- GPC5 (glypican 5)
- GPC6 (glypican 6)
- HPRT1 (hypoxanthine phosphoribosyltransferase 1)

Link: https://www.disgenet.org/browser/0/1/0/C4317043
